microRNA set: protein-macromolecule adaptor activity (GO:0030674)
Species: Mus musculus
Database: miEAA, GO Annotations indirect mature

microRNAs (154):
mmu-miR-466p-5p, mmu-miR-883a-3p, mmu-miR-1954, mmu-miR-667-3p, mmu-miR-5101, mmu-miR-140-5p, mmu-miR-1896, mmu-miR-186-5p, mmu-miR-335-3p, mmu-miR-466l-5p, mmu-miR-665-3p, mmu-miR-3082-5p, mmu-miR-3971, mmu-miR-9-5p, mmu-miR-1298-5p, mmu-miR-759, mmu-miR-466p-3p, mmu-miR-17-5p, mmu-miR-669n, mmu-miR-546, mmu-miR-223-3p, mmu-miR-466c-3p, mmu-miR-15a-5p, mmu-miR-3473c, mmu-miR-429-3p,
mmu-miR-324-3p, mmu-let-7e-5p, mmu-miR-3085-3p, mmu-miR-142a-5p, mmu-miR-27a-3p, mmu-miR-666-3p, mmu-miR-3076-5p, mmu-miR-501-5p, mmu-miR-466c-5p, mmu-miR-5098, mmu-miR-215-5p, mmu-miR-3087-3p, mmu-miR-1192, mmu-miR-425-5p, mmu-miR-3471, mmu-miR-139-5p, mmu-miR-664-3p, mmu-miR-190a-5p, mmu-miR-29b-1-5p, mmu-miR-124-3p, mmu-miR-19b-3p, mmu-miR-669h-3p, mmu-miR-301b-3p, mmu-miR-592-5p, mmu-miR-466b-5p,
mmu-miR-182-5p, mmu-miR-883b-3p, mmu-miR-1199-5p, mmu-miR-466i-3p, mmu-miR-344d-3p, mmu-miR-362-3p, mmu-miR-669f-3p, mmu-miR-669a-5p, mmu-miR-466o-5p, mmu-miR-20a-5p, mmu-miR-346-5p, mmu-miR-466f-3p, mmu-miR-5135, mmu-miR-541-5p, mmu-miR-875-3p, mmu-miR-1839-3p, mmu-miR-200b-3p, mmu-miR-129-1-3p, mmu-miR-29b-3p, mmu-miR-743b-3p, mmu-miR-3064-5p, mmu-miR-145a-5p, mmu-miR-7b-5p, mmu-miR-106a-5p, mmu-miR-5125,
mmu-miR-1187, mmu-miR-504-5p, mmu-miR-1188-5p, mmu-miR-466d-5p, mmu-miR-125b-5p, mmu-miR-1251-5p, mmu-miR-539-5p, mmu-miR-329-3p, mmu-miR-466i-5p, mmu-miR-3961, mmu-miR-3102-5p, mmu-miR-374b-5p, mmu-miR-1930-5p, mmu-miR-758-3p, mmu-miR-511-3p, mmu-miR-362-5p, mmu-miR-129-5p, mmu-miR-742-3p, mmu-miR-129-2-3p, mmu-let-7i-5p, mmu-miR-93-5p, mmu-miR-804, mmu-miR-380-3p, mmu-miR-3470b, mmu-miR-126a-3p,
mmu-miR-466a-5p, mmu-miR-369-3p, mmu-miR-669p-5p, mmu-miR-509-5p, mmu-miR-29a-3p, mmu-miR-24-3p, mmu-miR-3472, mmu-miR-582-5p, mmu-miR-669f-5p, mmu-miR-192-5p, mmu-miR-136-5p, mmu-miR-26a-5p, mmu-miR-706, mmu-miR-181a-5p, mmu-miR-466e-5p, mmu-miR-3077-3p, mmu-miR-466b-3p, mmu-miR-203-3p, mmu-miR-344e-3p, mmu-miR-1197-3p, mmu-miR-297a-5p, mmu-miR-351-5p, mmu-miR-3108-5p, mmu-miR-876-5p, mmu-miR-125a-5p,
mmu-miR-467f, mmu-miR-669l-5p, mmu-miR-3089-5p, mmu-miR-3057-3p, mmu-miR-363-5p, mmu-let-7b-5p, mmu-miR-466n-5p, mmu-miR-3110-5p, mmu-miR-466k, mmu-miR-25-3p, mmu-miR-3059-5p, mmu-miR-30e-5p, mmu-miR-141-3p, mmu-miR-1195, mmu-miR-495-3p, mmu-miR-200c-3p, mmu-miR-200a-3p, mmu-miR-3079-5p, mmu-miR-410-3p, mmu-miR-149-5p, mmu-miR-34b-5p, mmu-miR-335-5p, mmu-miR-3065-5p, mmu-miR-673-3p, mmu-miR-1198-5p,
mmu-miR-669k-3p, mmu-miR-29c-3p, mmu-miR-743a-3p, mmu-miR-340-5p
